Organism: Mus musculus
Source: Enrichr library JASPAR PWM Mouse 2025
Set type: genes with a predicted binding motif of a transcription factor near the promoter
Resource: https://jaspar.elixir.no/

Genes (2500):
4933427D14Rik, Aadac, Aadacl4, Aanat, Aar2, Aars2, Aatf, Abca7, Abca8b, Abcb10, Abcb6, Abcb8, Abcb9, Abcc12, Abcd4, Abcf3, Abhd11, Abhd12b, Abhd16b, Abhd3, Abl1, Abo, Acaa1a, Acad10, Acbd3,
Acbd5, Acbd7, Ackr2, Aco1, Acod1, Acot1, Acot8, Acot9, Acp4, Acrv1, Acsl5, Acss1, Actl7a, Actn3, Actr10, Actr2, Acvr1b, Adad2, Adam23, Adam7, Adamts16, Adamts4, Adamts1, Adamtsl2, Adat3,
Adck2, Adck5, Adcy1, Adcy8, Adcyap1, Adgb, Adgrf1, Adgrf4, Adgrg1, ADH1B, Adh7, Adrb3, Aebp1, Agap2, Agfg1, Agpat1, Agr2, Agtrap, Agxt2, Ahnak, Ahr, Aifm2, Aire, Ak1, Akap11,
Akap14, Akap17a, Akr1a1, Akr1b10, Akt2, Alcam, Aldh16a1, Aldh1a1, Aldh3b2, Aldh6a1, Aldob, Alg6, Alkbh2, Alox12b, Alpk3, ALPP, Alyref, Amer2, Amigo2, Amigo3, Amotl1, Anapc16, Anapc7, Ang, Angel1,
Angel2, Angpt4, Angptl3, Ankdd1b, Ankef1, Ankrd33, Ankrd35, Ankrd37, Anks3, Anks4b, Anks6, Ano1, Ano7, Anxa1, Anxa10, Anxa2, Anxa4, Anxa9, Aoah, Aoc1, Aox1, Ap1b1, Ap1g1, Ap4s1, Hap1,
Apex2, Aph1b, Apip, Aplnr, Apoa4, APOBEC3H, Apof, Apol6, Apol7a, Apold1, Apom, Aqp11, Aqp3, Aqp4, Arap1, Areg, Arfgap3, Arhgap15, Arhgap4, Arhgap40, Arhgap44, Arhgap8, Arhgap9, Arhgdib, Arhgef10l,
Arhgef16, Arhgef6, Arid3b, Arid3c, Arl2, Armc12, Armc2, Armc5, Armc9, Armcx5, Armh3, Arrb2, Arrdc1, Arsi, Arsj, Asah2, Asap3, Asb17, Asb8, Ascc1, Asdurf, Asic3, Asic4, Asl, Ass1,
Atf4, Atg4a, Atg4b, Atg9b, Atosb, Atp13a3, Atp13a5, Atp1a4, Atp1b4, Atp2a1, Atp2c2, Atp5f1c, ATP5MGL, Atp5mj, Atp5po, Atp6v0a2, Atp6v0a4, Atp6v0d1, Atp6v1d, Atpaf1, Rad54l, Atxn7l2, Atxn7l3, Aunip, Avl9,
Azin2, B3gnt4, B3gnt5, B4gat1, Banf2, Bbln, Bbs1, Bbs5, Bcan, Bcat2, Bcl10, Bcl2a1a, Bcl6b, Bcl7b, Bco1, Bdp1, Bean1, Bend6, Bhlhe22, Bhmt2, Bicc1, Birc7, Blcap, Blmh, Blnk,
Bloc1s2, Bloc1s3, Bltp3b, Bmp10, Bmpr1b, Bmpr2, Bnipl, BOLA2B, Borcs8, Bphl, Bpifa1, Bpifa3, Bpifb4, Bpnt1, Brox, Bsnd, Btbd17, Btbd3, Bub1, Bud31, C1qtnf2, C2cd4c, C4a, C5ar2, Ca12,
Ca14, Cabcoco1, Cabp4, Cacna1c, Calcoco1, Calhm1, CALML5, Capn10, Capn2, Capn8, Capn9, Capsl, Cpb1, Card14, Card19, Carns1, Casd1, Casp12, Catsper2, Catspere1, Cavin1, Cavin2, Cbfa2t3, Cbll1, Cbr1,
Cbx7, Cby3, Cc2d1b, Ccdc12, Ccdc154, Ccdc170, Ccdc179, Ccdc188, Ccdc200, Ccdc201, Ccdc42, Ccdc62, Ccdc68, Ccdc71l, Ccdc78, Ccdc80, Ccdc85b, Ccdc85c, Ccl19, Ccl2, CCL21, Ccl27a, Ccl28, Ccl8, Ccn3,
Ccnb3, Ccr1, Ccser2, Cct4, Cct6b, Cd109, Cd164l2, Cd1d1, Cd200r1, Cd209a, Cd209b, Cd27, Cd300lb, Cd300lf, Cd302, Cd34, Cd4, Cd46, Cd5, Cd55, Cd59a, Cd79a, CD8B2, Cda, Cdc20b,
Cdc34, Cdc42se1, Cdca3, Cdca5, Cdcp1, Cdh17, Cdh19, Cdh23, Cdh26, Cdh9, Cdhr4, Cdk15, Cdk19, Cdk4, Cdkl2, Cdkl3, Cds2, Cdsn, Cdt1, CDY2A, Ceacam19, Cebpb, Cebpd, Cela1, Cela3a,
Cenpo, Cep128, Cep164, Cep170b, Cep295, Cep43, Cep83, Ces1g, CES2, CES3, Cfap107, Cfap126, Cfap300, Cfap61, Cfap70, Cfap97d1, Cfb, CFC1B, Cfp, Chac1, Champ1, Chd6, Chga, Chia1, Chmp2a,
Chmp6, Chp2, Chrdl1, Chrm4, Chrna1, Chrna4, Chrne, Chst12, Chst4, Ciao1, Cib4, Cidec, Cimap1a, Cimap2, Cimip1, Cimip2a, Cimip7, Cip2a, Cirbp, Ckm, Cks1b, Clasp1, Clca2, CLCA4, Clcn4,
Clcnka, Cldn1, Cldn18, Cldn19, Cldn20, CLDN34, Cldn6, Cldnd2, Clec16a, Clec2d, Clec2l, Clec4a2, CLEC4C, Clec4e, Clip3, Clip4, Clspn, Cltb, Cma1, Cmas, Cmbl, Cmtm1, Cnbd2, Cnga4, Cngb1,
Cnih3, Cnih4, Cnksr1, Cnot10, Cnot12, Cnrip1, Cntf, Cntn6, Cog6, Col15a1, Col16a1, Col25a1, Col6a3, Col6a5, Col9a2, Colec12, Commd7, Commd9, Cops8, Coq5, Coq8a, Corin, Cox19, Cox4i2, Cpa2,
Cpa4, Cpa6, Cpne2, Cpne6, Cpsf3, Cpsf6, Cpt1c, Crabp2, Cracr2b, Cramp1, Crcp, Creb3l4, Creg1, Crem, Crhbp, Crisp2, Crispld2, Crlf2, Crocc2, Crppa, Crtac1, Cry2, Cryba2, Crybb3, Cryl1,
Crym, Cs, Csdc2, Csde1, Csf1r, Csf3, Csgalnact2, Cst7, Csta1, Cstf2, Cstl1, Cstpp1, CTAG1B, Ctc1, Ctdspl2, Ctnnal1, Ctnnd2, Ctso, Cttn, Cttnbp2, Ctxn3, Cul9, Cuzd1, Cx3cr1, Cxadr,
Cxcl10, Cxcl13, Cxcl3, Cxcl5, Cxcr1, Cxxc1, Cyb561, Cyb561a3, Cyb5r4, Cyp19a1, Cyp1a1, Cyp20a1, Cyp27b1, CYP2F1, Cyp2r1, CYP3A5, CYP4F12, CYP4F8, Cyp8b1, D130043K22Rik, Daam1, Dab2ip, Dact3, Daglb, Dazap2,
Dcaf12l2, DCAF8L1, Dcdc2b, Dcdc2c, Dcps, Dctn3, Dcun1d1, Dcun1d4, Ddi2, Ddias, Ddit3, Ddit4, Ddn, Ddx18, Ddx39a, Ddx3x, Ddx56, Cr2, Defa6, DEFB105B, DEFB119, DEFB121, DEFB125, DEFB129, DEFB132,
DEFB4B, Degs2, Dennd1b, Dennd6a, Deup1, Dgcr8, Dgke, Dhdh, Dhrs7c, Dip2c, Dixdc1, Dkk4, Dkkl1, Dlgap3, Dmap1, Dmd, Dmgdh, Dmpk, Dmtf1, Dnaaf1, Dnaaf3, Dnaaf8, Dnah11, Dnah2, DNAH7,
Dnai3, Dnaja3, Dnajb1, Dnajb12, Dnajc18, Dnajc5, Dnajc7, Dnal4, Dnase1l1, Dner, Dnmbp, Dock2, Dock7, Dpep2, Dph7, Dpm3, Dpp10, Dpp6, Dpy19l1, Dpy19l2, Dpysl4, Dqx1, Drc10, Drd5, Dsg1a,
Dst, Dtd1, Dus2, Dusp10, Dusp29, Dydc1, Dync1h1, DYNLT1, DYNLT2, Dyrk1b, Dyrk4, Dzank1, Dzip3, Ear3, Echdc3, Eci1, Eddm13, Edn3, Eef1e1, Efna2, Egfl7, Ehbp1, Eif1, Eif1ax, Eif2b3,
Eif2s1, EIF3CL, Eif4a3, Eif4e, Eif4ebp2, Eif5a2, Eif6, Ell, Elof1, Elovl2, Emb, Emc1, Emc7, Eml6, Emp1, Endou, Enpep, Enpp7, Enthd1, Entpd4, Eny2, Epb42, Epc2, Epha6, Ephx4,
Epn3, Epor, Epx, Erc2, Ercc6, Erich3, Erich4, Erich5, Erln, Ermap, Ermard, Ermp1, ERVFRD-1, Esd, Etnk1, Eva1b, Evi2b, Evi5l, Exoc3l2, Exoc8, Exosc4, Extl2, F12, Trf, Fa2h,
Faap100, Fam107a, Fam110a, Fam111a, Fam131a, Fam162a, Fam167b, Fam168a, Fam169a, Fam180a, Fam181a, Fam193a, FAM209B, Fam222b, Fam234a, Fam234b, FAM236B, Fam240b, Fam32a, Fam3b, Fam3c, Fam50a, Fam89b, Fam98a, FAM9B,
Fan1, Fance, Fastk, Fbln7, Fbp1, Fbxl2, Fbxl22, Fbxo4, Fbxo43, Fbxw20, Fcer1g, FCGR2C, Fchsd2, Fcrlb, Fem1c, Fer1l6, Fetub, Fezf1, Ffar4, Fgf23, Fgfbp1, Fgl1, Fhip2b, Fhod1, Fibcd1,
Fign, Firrm, Fis1, Fitm2, Fkbp1b, Fkbp4, Flcn, Flt3l, Fmn1, Fmo4, Fnbp4, Fndc11, Fndc9, Fnip1, Folh1, Foxb1, Foxd4, Foxi1, Fpr2, Frem3, Frk, Frmpd3, Fscn2, Fuca2, Fut7,
Fxyd1, Fxyd4, Fyn, Fzr1, G3bp1, G6pc2, Gab2, Gab3, Gabarapl1, Gabpa, Gabra2, Gabrb3, Gabrg1, Gabrg2, Gad2, Gadd45b, Gadl1, Gak, Gal3st1, Gal3st3, Galnt1, Galnt14, Galnt6, Galntl6, Garin1a,
Garin5b, Gask1b, Gata4, Gbp2, Gbp6, Gcdh, Gcgr, Gcnt4, Gdf15, Gdf2, Gdnf, Gdpd1, Gdpd3, Gfod1, Gfra4, Ggt5, Ggt6, Gimap5, Gimap8, Gins3, Gk, Gkn1, Glmn, Glrx, Glt6d1,
Glt8d2, Gltp, Glyat, Gmfb, Gmip, Gmnn, Gna13, Gna15, Gnb1l, Gne, Gnl2, Gnmt, Gnpda1, Gnpda2, GOLGA8G, Golgb1, Gorasp1, Gosr2, Got2, Gp1bb, Gp2, Gp6, Gpa33, Gpam, Gpat4,
Gpc1, Gpcpd1, Gpd2, Gpha2, Gpihbp1, Gpnmb, Gpr108, Gpr149, Gpr153, Gpr183, Gpr19, Gpr26, Gpr3, Gpr50, Gpr83, Gpr87, Gpr88, Gprasp1, Gprc6a, Gpx2, Gpx3, Gpx8, Grb14, Grb2, Grem2,
Gria3, Grik5, Gsap, Gsc, Gsdma, Gsdmc, Gse1, Gstm1, Gstm3, Gstm4, Gtf2h5, Gtf2ird1, Guca1b, Gucy2c, Guk1, Gsr, Gys1, Gys2, Gzmb, Gzmm, H2ab2, H2ac1, H2ac4, H2al3, H2bc13,
H2bc4, H2BC5, H4C15, Hacd4, Hace1, Hacl2, Hapstr1, Hars1, Hat1, Haus7, Havcr1, Havcr2, HBA2, HBE1, Hbq1a, Hbs1l, HCAR3, Hcn4, Hcst, Hdac11, Heatr3, Heatr4, Heatr9, Hebp1, Hectd3,
Helq, Helz2, Hemgn, Herpud1, Hexa, Hfe, Hgfac, Hid1, HLA-DRB5, Hmces, Hmcn1, Hmga1, Hmgxb4, Hmox2, Hnrnpf, Hnrnpl, Homez, Hook2, Hormad2, Hoxa2, Hoxc4, Hoxd1, Hoxd11, Hoxd9, Hp1bp3,
Hpgd, Hpse, Hr, Hrnr, Hs3st1, Hs6st2, Hsbp1l1, Hsd17b2, Hsd3b1, Hsdl2, Hsf2, Hsh2d, Hsp90b1, Hspa9, Hspb7, Htr2c, Hus1b, Hydin, Hypk, Ibtk, Idi2, Ifi211, Ifit3, Ifna7, Ift20,
Ift52, Ift57, Ift70b, Igdcc3, Igfbp2, Igip, Igsf1, Iho1, Il10, Il11, Il12a, Il13, Il13ra1, Il17f, Il1r1, Il1r2, Il2, Il20ra, Il22, Il22ra1, Il23r, Il31, Il31ra, Il36rn, Il4,
Il4ra, Il9r, Ilf2, Immt, Impg1, Inha, Inhca, Inka1, Inka2, Inmt, Inpp5j, INS, Insl5, Insyn2b, Ints10, Intu, Ipo11, Iqcc, Iqcf1, Iqck, Iqcn, Irak1, Irgc, Irgm1, Isca1,
Isg20, Isl2, Ism1, ISOC2, Itch, Itgax, Itgb7, Itih2, Itih6, Itk, Itm2c, Jarid2, Jcad, Jmjd1c, Jpt2, Kansl1, Kat2b, Kbtbd12, Kcna10, Kcnc1, Kcne1, Kcne3, Kcng4, Kcnh5, Kcnip1,
Kcnk10, Kcnk18, Kcnk2, Kcnk3, Kcnk7, Kcnn1, Kcns1, Kdf1, Kdm1b, Kdm4a, Kdm6a, Kdm6b, Kdm8, KHDC1L, KIAA1614, KIAA1755, Kics2, Kidins220, Kif11, Kif1a, Kif21a, Kif3a, Kif3c, KIF4A, Kif5c,
Kifc1, Kifc2, Kin, KIR2DL4, Klc3, Klf12, Klf17, Klhl28, Klhl31, Klhl36, Klhl4, Klk1, Klk12, Klk6, Klk9, Klrb1, Klrc1, Klrg1, Kmt2b, Kndc1, Kng1, Kptn, Krt14, Krt24, Krt26,
Krt4, Krt5, KRT6C, Krt76, KRTAP10-11, Krtap11-1, KRTAP13-2, KRTAP13-3, Krtap15-1, Krtap29-1, KRTAP4-12, KRTAP4-3, KRTAP4-5, KRTAP5-11, Krtap5-2, Krtap7-1, Ky, Kynu, Lactb, Lair1, Lalba, Lama4, Lamtor2, Lax1, Lce1m,
Lcn2, Lcn6, Ldah, Ldb2, Ldhc, Lefty1, Lekr1, Lenep, Letm1, Lfng, Lgals1, Lgals12, Lgals3, LGALS7B, Lgi1, Lgmn, Lgsn, Lhx2, LILRB5, Lim2, Lin7a, Lin7b, Lin9, Lipc, Lipk,
Lipm, Lipn, Lix1, Lmbr1, Lmf1, Lmnb1, Lmo3, LOC102724652, LOC107987479, LOC112694756, Lonp1, Lox, Loxl3, Lpar2, Lpin3, Lpo, Lrcol1, Lrg1, Lrig3, Lrpprc, Lrrc14b, Lrrc26, Lrrc32, Lrrc3b, Lrrc55,
Lrrc57, Lrrc7, Lrrc74a, Lrrc8e, Lrrn3, Lrrn4cl, Lrtm1, Lsg1, Lsm2, Lsmem2, Ltf, Ltk, Luc7l2, Ly6e, Ly6g6f, Ly6k, Ly6l, LY6S, Lyar, Lynx1, Lypd2, Lypd3, Lyrm7, Lysmd3, Lyzl6,
M6pr, Mab21l1, Mab21l3, Mad1l1, Maea, Mafg, Magea10, Mageb18, Mageb2, Mageb6-ps, Map10, Map2k1, Map3k20, Map3k3, Map3k8, Map4k2, Mapk1ip1l, Mapk8ip3, Mapre2, Mars2, Masp2, Mastl, Pcm1, Mbd4, Mbl2,
Mboat7, Mcc, Mcoln3, Mcub, Mdc1, Mef2b, Melk, Memo1, Metap1, Mettl13, Mettl14, Mettl18, Mettl5, Mfge8, Mgat5, Mgp, Mgst2, Mia3, Micall2, Midn, Mien1, Mier3, Minar2, Mindy4, Mios,
Mis18a, Misp3, MIURF, Mix23, Mlec, Mlxipl, Mmab, Mmachc, Mmp12, Mmp13, Mmp16, Mmp3, Mmp7, Mnmip1, Mocs1, Mocs2, Mpeg1, Mpg, Mpp3, Mpp4, Mpz, Mrc1, Mrc2, Mrgbp, Mrgpre,
Mrgprf, Mrgprx1, Mroh2a, Mroh7, Mrpl16, Mrpl18, Mrpl40, Mrpl42, Mrpl51, Mrps11, Mrps18a, Mrps18c, Mrps2, Mrps27, Mrto4, Ms4a12, Ms4a18, MS4A6A, Msantd1, Msantd5, Msh4, Msl1, Msmb, Msra, Mtarc2,
Mtcl3, Mtfr2, Mtg2, Mtln, Mtmr7, Mtnr1a, Mtx3, MUC3B, Muc4, Muc5ac, Mug2, Mul1, Musk, Mvk, Mvp, Mxra8, Myadm, Mybpc1, Mybph, Myf5, Myg1, Myh15, Myh8, Myl1, Myl12a,
Myl9, Mylk4, Myo18b, Myo1e, Myo3b, Myo7b, Myom1, Myt1, Mzb1, Naa10, Naaladl1, Naf1, Nagk, Naif1, Nanos2, Nanos3, Nanp, Nap1l2, Napsa, Nars1, Nasp, Nat8l, Nav2, Ncapg2, Ncbp2,
Ncbp2as2, Ncr1, Ndn, Ndufa10, Ndufa2, Ndufab1, Ndufaf4, Ndufb6, Ndufb8, Necab1, Neil2, Neurod4, Nfam1, Nfib, Nfkbil1, Ngfr, Nhlrc1, Nhlrc4, Nhsl3, Nicol1, Ninl, Nipsnap1, Nkiras1, Nkx2-2, Nkx2-3,
NLGN4Y, Nlrc3, Nlrc4, Nlrc5, Nlrp1a, Nlrp2, Nlrp3, Nlrp4e, Nlrp9b, Nlrx1, Nme7, Nmnat2, Nmral1, Nms, Nmu, Nmur1, Nnmt, Nnt, Nodal, Nol6, NOMO3, Nono, Npb, Npdc1, Npr2,
Nprl3, Nr1d1, Nr1i2, Nras, Nrbf2, Nrde2, Nsd1, Nsmce1, Nsun5, Nt5c, Nt5dc3, Ntn1, Ntrk1, Ntrk2, Nudt1, Nudt11, Nudt16, Nudt19, Nup155, Nup214, Nup43, Nup50, Nutf2, Nvl, Oas1b,
Oas2, Oas3, Oc90, Ociad2, Ocstamp, Odad4, Odaph, Ola1, Oma1, Opa3, Oplah, Opn4, Or10a2, Or10a3, Or10ad1, OR10AG1, Or10c1, Or10g3, Or10g9, Or10q1, Or10w1, Or11h4, Or11h7, OR13H1, OR14A2,
OR14C36, OR1A2, Or1d2, OR1F1, Or1j4, OR2A1, Or2a14, Or2a5, Or2ag2, OR2AJ1, Or2d2, Or2h1, OR2L8, OR2T5, Or2v2, Or2w1, Or3a1, OR4A16, Or4b1, Or4c11, Or4c12, Or4c15, OR4C45, OR4C46, OR4C6,
Or4d1, Or4d2, Or4e1, Or4f17, Or4k1, Or4k15, Or4q3, OR4X2, Or51b6, OR51C1, Or51e2, Or51f1, Or51g1, Or51i2, OR51V1, Or52b6, Or52d1, Or52e4, Or52e5, OR52E6, Or52l1, Or52n2, Or52p1, Or52r1, Or56b1,
OR5AC2, Or5al1, Or5an1, Or5ar1, Or5au1, Or5b3, OR5BS1, Or5d14, Or5d16, Or5d18, OR5H15, OR5K2, OR5M1, Or5m11, Or5m3, OR5P2, OR5P3, OR5T2, OR5T3, OR5W2, Or6b3, Or6c1, Or6c2, Or6c74, Or6k3,
Or6k6, OR7A17, OR7D4, OR7E24, OR7G1, OR7G2, OR7G3, Or8b12, Or8d1, OR8G3, OR8G5, OR8H3, Or8i2, Or8j3, Or8k3, OR8K5, OR8S1, Or9a4, Or9i1, Or9k2, Orc6, Orm2, Ormdl1, Osbpl6, Oser1,
Osr2, Ostn, Otogl, Otos, Otud1, Otud6b, Ovch2, Oxct2a, P2ry4, P2ry6, P4ha3, Pabir2, Pacrg, Padi6, Paf1, Pafah1b2, Pank3, Panx1, Panx3, Paqr8, Park7, Parl, Pate3, Pax4, Pbld1,
Pcare, Pcbd2, Pcbp1, Pcdh17, Pcdha4, Pcdha9, Pcdhac2, Pcdhb13, Pcdhb16, Pcdhb4, Pcdhb5, Pcdhb6, Pcdhga5, Pcdhga7, Pcdhgb5, Pclo, Pcmtd2, Pcnx2, Pcnx4, Pcsk5, Pcyt1b, Pdap1, Pde4b, Pde4c, Pde4d,
Pde5a, Pde6b, Pde6c, Pde6g, Pdgfd, Pdhx, Pdia2, Pdia3, Pdlim2, Pdpk1, Pdzd7, Pdzk1, Peds1, Pemt, Pepd, Per1, Percc1, Pfdn1, Pfkp, Pgam5, Pgk1, Pglyrp3, Pheta1, Phf11, Phf20l1,
Phgdh, Phkg1, Phlda3, Phldb1, Phlpp2, Phykpl, Pi16, Pi4ka, Pid1, Pidd1, Pigq, Pih1d1, Pik3c2a, Pik3r6, Pip4p2, Pirt, Pitpnm2, Pitrm1, Pitx3, Piwil4, Pkd1l2, Pkhd1l1, Pla2g10, Pla2g2e, Pla2g4a,
Pla2g4d, Pla2g5, Plaa, Plaat1, Plaat5, Plac1, Plcb4, Pld4, Plekhb2, Plekhg4, Plekhg5, Plekho2, Plekhs1, Plpp1, Plpp6, Plppr1, Pls1, Plscr1, Plscr3, Pltp, Plxna3, Pm20d1, Pms1, Pmvk, Pnkd,
Pnliprp2, Pnma3, Pnoc, Pnpla3, Pnrc1, Pnrc2, Poc1a, Pogz, Pole4, Polr1a, Polr1b, Polr1f, Polr2f, POLR2J3, Polr3d, Polr3e, Pom121l12, Pomgnt1, Pot1a, Potefam1, Pou1f1, Pou2af2, Pou2af3, Ppbp, Ppcs,
Ppip5k1, Ppm1d, Ppm1f, Ppp1r12b, Ppp1r14a, Ppp1r15b, Ppp1r18, Ppp1r21, PPP1R2B, Ppp1r3b, Ppp4r3c1, Ppp4r4, Ppy, PRAMEF7, Prdm14, Prdx2, Prdx5, Prkca, Prkcg, Pkd1, Prkn, Prl, Prlh, Prmt2, Prmt5,
Prnp, Prpf18, Prph2, Prps1l1, Prr11, Prr15, Prr16, PRR23B, Prrc2c, Prrg3, Prrg4, Prrt1b, Prrt3, Prss16, Prss2, Prss27, Prss37, Prss54, Prss56, Psapl1, Psd3, Psd4, Psma1, Psma7, Psmb4,
Psmc3ip, Psmd11, Psmd7, Psme2, Psph, Psrc1, Pstpip1, Ptcd2, Ptcd3, Ptchd1, Ptges, Pgf, Ptgir, Ptgs2, Pth1r, Pthlh, Ptk6, Ptpn2, Ptrh1, Ptrh2, Pura, Pus1, Pvr, Pwwp2a, PWWP4,
Pmp22, Pxmp4, Pycr2, Pzp2, Qrfpr, Qrsl1, Qtman, Rab1a, Rab20, Rab27a, Rab27b, Rab3a, Rab43, Rab5c, Rabepk, Rad17, Rad51ap1, Rad51b, Radil, Raet1e, Rai2, Ranbp1, Rap2b, Rarres2, Rars1,
RASA4B, Rasl11b, Rassf3, Rbbp8, Rbm4b, Rbm5, Rbm8a, Rbms3, RBMY1D, Rbp3, Rcan2, Rcbtb2, Rcc1l, Rcn3, Rd3l, Rdh13, Rdh16, Rec114, REG1A, REG1B, Renbp, Retn, Retnlb, Rfc5, Rfpl4b,
Rfx5, Rfxank, Rgsl1, Rhot2, Rhpn1, Rimbp2, Rint1, Ripk3, Ripor2, Ripply2, Rita1, Rlig1, Rln3, Rnase4, Rnasek, RNASET2, RNF113A, Rnf125, Rnf128, Rnf133, Rnf138, Rnf168, Rnf182, Rnf183, Rnf19a,
Rnf220, Rnf224, Rnf26, Rnf7, Rnft1, Rnls, Robo1, Rock2, Rom1, Rora, Ros1, Rpa3, Rpl14, Rpl15, Rpl22, Rpl22l1, Rpl3, Rpl36, Rpl36al, Rplp1, Rpp38, Rpp40, Rprd1b, Rps16, Rps20,
Rps21, Rps6ka2, Rpsa, Rraga, Rsbn1l, Rsph1, Rsu1, Rtl3, Rtl8c, Rtn3, Rtn4ip1, Rtp1, Rtp4, Rusf1, Rwdd3, S100a14, S100a3, S100a8, S100a9, Sac3d1, Sack1d, Sall2, Samd11, Samd5, Samd7,
Samtor, Sap18, Sash3, Sass6, Sav1, Saxo1, Scaf8, Scap, Scarb1, Scarb2, Scg2, SCGB1D1, SCGB2A1, Scgb3a2, Scgn, Scly, Scn1b, Scn2a, Scn8a, Scnn1g, Sco2, Scrn1, Scrn2, Scyl2, Sdc3,
Sdhaf2, Sdhc, Sdr42e1, Sdr42e2, Sdr9c7, Sec14l3, Sec61a2, Sectm1b, Sele, Selenbp1, Senp2, Senp3, Sephs2, Serac1, Serinc2, SERPINA1, SERPINA3, Serpina6, SERPINB1, Serpinb12, SERPINB3, Serpinb5, Serpinb6a, Serpinb9, Serping1,
Serpini2, Sf3b5, Sfrp4, Sfta2, Sftpc, Sfxn5, Sgk3, Sgpp2, Sh2d1b1, Sh2d3c, Sh2d4b, Sh2d6, Sh2d7, Sh3bgrl, Sh3d19, Sh3gl3, Sh3rf1, Sh3yl1, Shisa6, Shld2, Shprh, Shroom4, Siglec15, Siglece, Sik3,
Sipa1l1, Sirpb1a, Ski, Skor2, Slain1, Slamf8, Slc10a3, Slc12a1, Slc12a3, Slc12a9, Slc13a3, Slc15a3, Slc16a12, Slc16a2, Slc17a3, Slc1a7, Slc22a1, Slc22a12, Slc22a13, Slc22a16, SLC22A9, Slc23a1, Slc24a1, Slc24a5, Slc25a13,
Slc25a16, Slc25a22, Slc25a37, Slc27a2, Slc28a2, Slc29a3, Slc2a2, Slc30a1, Slc30a4, Slc30a7, Slc31a2, Slc35b2, Slc35e4, Slc37a4, Slc38a1, Slc3a1, Slc44a2, Slc45a1, Slc45a4, Slc47a1, Slc48a1, Slc49a3, Slc4a10, Slc4a2, Slc51b,
Slc5a10, Slc5a11, SLC5A4, Slc5a9, SLC60A2, Slc6a15, Slc6a16, Slc6a20b, Slc7a11, Slc7a3, Slc8a1, Slc9a7, SLCO1A2, SLCO6A1, SLFN11, SLFN12L, Slitrk6, Sltm, Slurp1, Smarca2, Smarca4, Smco3, Smim13, Smim20, Smim31,
Smim33, Smim34, Smim35, Smim40, Smim43, Smim44, Smox, Smug1, Snap29, Snapc3, Snd1, Snrpa1, Snrpn, Snw1, Snx10, Snx12, Snx19, Soat1, Soat2, Socs4, Sod3, Sox18, Sox9, Sp6, Sp8,
Spaca3, Spaca4, Spaca7, Spag1, Spag4, Spag6, Spam1, Spata17, Spata3, SPATA31F1, Spata31h1, Spata32, Spata45, Spata9, Spc25, Spcs3, Spdl1, Spdya, SPDYE21, Spice1, SPIN2B, Spink1, SPINK9, Spint4, Spire2,
Spmap1, Spmap2, Spmip11, Spns1, Spop, Spout1, Sppl2a, Sprr4, Sprtn, Spry4, Sptlc1, Srcap, Srebf1, Srek1ip1, Sri, Srl, Srp54a, Srpk2, Srpra, Srxn1, Ss18l1, Ss18l2, Sstr2, Sstr5, Ssu2,
SSX4B, ST20-MTHFS, St3gal2, St3gal3, St3gal4, Stard10, Stard4, Stat1, STEAP1B, Steap4, Steep1, Stil, Stimate, Stk24, Stk25, Stk4, Stk40, Stmn2, Stra6, Sts, Stx19, Stx1a, Stx3, Stx5a, Styk1,
Styx, Sucla2, Sult1b1, SULT1C4, Sult2a1, Sumf2, Supt4a, Svop, Sybu, Sycp2, Sycp3, Syngap1, Synpo2l, Syt10, Syt12, Syt14, Syt8, TAAR8, Tacr1, Taf3, Taf7l, Taf9, Tafa4, Tafazzin, Tagap,
Taldo1, Tank, Taok3, Tarm1, Tas1r1, Tas1r2, TAS2R1, TAS2R10, TAS2R13, Tas2r138, TAS2R14, Tas2r146-ps1, TAS2R16, Tasor, Tatdn3, Tbcel, Tbk1, Tbl3, Tbpl2, Tbx21, Tbxa2r, Tchhl1, TCL1B, Tcn2, TCP10L,
Tdrd3, Tdrd7, Tdrkh, Tecr, Tekt1, Tekt4, Telo2, Tenm4, Tes, Tesc, Tex13d, Tex19.1, Tex36, Tex44, Tex50, Tfap4, Tfdp2, Tfe3, Tgfb3, Tgfbi, Tgfbr2, Tgm1, Thap2, Thbs1, Thoc6,
Thra, Thsd8, Timm10, Timm22, Timp1, Timp3, Timp4, Tinagl1, Tirap, Tjap1, Tlcd4, Tle5, Tlr4, Tlr7, Tlr8, Tm4sf19, Tm6sf1, Tmc1, Tmed9, Tmem102, Tmem120b, Tmem125, Tmem127, Tmem150c, Tmem154,
Tmem167, Tmem174, Tmem175, Tmem190, Tmem204, Tmem219, Tmem225, Tmem235, Tmem245, Tmem267, Tmem270, Tmem273, Tmem276, Tmem35a, Tmem37, Tmem42, Tmem45a, Tmem54, Tmem63c, Tmem68, Tmem74b, Tmem92, Tmem98, Tmprss11f, Tmprss15,
Tmt1a, Tnfaip1, Tnfaip6, Tnfaip8l3, TNFRSF10D, Tnfrsf18, Tnfrsf4, Tnfsf12, Tnfsf13, Tnfsf14, Tnip2, Tnip3, Tnks2, Tnn, Tnni3, Tnp2, Tnrc6b, Toe1, Togaram2, Tomm6, Tomm70a, Tor1aip2, Tor4a, Tpbg, Tpcn1,
Tpd52, Tph2, Tpo, Tpp2, Tppp2, Tpsb2, Tpte, Tra2a, Traf3, Tram1, Trappc1, Trappc14, Trappc3, Trappc3l, Trappc6a, Trappc9, Trim2, Trim26, Trim27, Trim3, Trim32, Trim38, Trim43b, Trim47, Trim5,
Trim69, Triml1, Trit1, Trmt2a, Trmt9b, Trmu, Trpc5, Trpm2, Trpm5, Trpv2, Trub1, Tsbp1, Tsc22d2, Tsen34, Tsnax, Tspan10, Tspan11, Tspan17, Tspan31, Ttc1, Ttc16, Ttc21a, Ttc34, Ttc38, Ttc39a,
Ttc8, Tti1, Ttl, Ttll2, Tuba1b, Tubb2a, Tubb4a, Tubgcp3, Tubgcp5, Tulp4, Tunar, Tut1, Tvp23a, Txlnb, Txn2, Txndc17, Txnl4a, Txnrd3, Tyk2, Tyw2, Uba3, Uba7, Ubash3b, Ubb, Ube2d3,
Ube2e2, Ube2e3, Ube2g1, Ube2j1, Ube2j2, Ube2m, Ube2s, Ube2z, Ubl4a, Ubl4b, Ubp1, Ubqln1, Ubqlnl, Ubr1, Ubr4, Ubxn11, Uckl1, Ucma, Ufl1, Ugt1a1, UGT1A3, Ugt1a7c, Uhmk1, Umad1, Unc45b,
Unc93a, Upk1b, Uqcrb, Urad, Uri1, Usp20, Usp28, Usp29, Usp5, Usp50, Usp6nl, Utp25, Vac14, Vamp1, Vamp5, Vasn, Vat1l, Vav1, Vbp1, Vcpkmt, Vegfd, Vim, Vit, Vma21, Vmp1,
VN1R4, VN1R5, Vpreb1a, Vps13b, Vps18, Vps25, Vps37c, Vps72, Was, Washc4, Wdfy4, Wdr11, Wdr35, Wdr37, Wdr47, Wdr49, Wdr7, Wdr75, Wdr82, Wee1, Wfdc5, Wfikkn2, Wnt7b, Wnt8a, Wrn,
Xk, Xpo4, Xpo6, Rad51, Xrcc4, Xrn1, Xrn2, Yars2, Yif1a, Yipf7, Yju2b, Ywhaz, Zbtb12, Zbtb47, Zbtb49, Zbtb7b, Zc2hc1a, Zc3h6, Zcwpw2, Zdhhc13, Zfand2a, Zfand2b, Zfand4, Zfp212, Zfp239,
Zfp322a, Zfp382, Zfp41, Zfp473, Zfp541, Zfp551, Zfp575, Zfp583, Zfp64, Zfp641, Zfp770, Zfp775, Zfp786, Zfp830, Zfpl1, Zftraf1, Zfyve26, Zfyve9, Zhx1, Zik1, Zkscan14, Zkscan6, Zmynd10, Zmynd12, ZNF226,
ZNF233, ZNF324B, ZNF34, ZNF358, ZNF384, ZNF398, ZNF429, ZNF475, ZNF519, ZNF561, ZNF570, ZNF605, ZNF623, ZNF724, ZNF780A, ZNF831, ZNF845, ZNF892, Znhit3, Zranb2, Zrsr2, Zswim3, Zswim4, Zw10, Zwint

Gene list: NFE2L2
